Organism: Xenopus tropicalis
Source: Alliance of Genome Resources disease annotations
Evidence codes: IEA electronic annotation

Associated genes (2):
- bbs10: implicated via orthology, IEA based on BBS10 (Hsa), Bbs10 (Mmu)
- cct5 (chaperonin containing TCP1 subunit 5): implicated via orthology, IEA based on CCT5 (Sce)

Disease: Bardet-Biedl syndrome 10
A Bardet-Biedl syndrome that has material basis in homozygous or compound heterozygous mutation in the BBS10 gene on chromosome 12q21.
Identifier: DOID:0110132
Synonyms: Bardet-Biedl syndrome type 10; BBS10; BBS10-related condition
Parent terms: is a Bardet-Biedl syndrome
